# PITPNC1

Organism: Homo sapiens
Source: miEAA, miRTarBase mature

microRNAs (40):
hsa-miR-126-3p, hsa-miR-1277-5p, hsa-miR-140-3p, hsa-miR-142-3p, hsa-miR-190a-3p, hsa-miR-192-5p, hsa-miR-26b-5p, hsa-miR-335-5p, hsa-miR-3665, hsa-miR-3680-3p, hsa-miR-369-3p, hsa-miR-374a-5p, hsa-miR-374b-5p, hsa-miR-450b-5p, hsa-miR-4635, hsa-miR-4672, hsa-miR-4678, hsa-miR-4789-5p, hsa-miR-488-3p, hsa-miR-497-3p, hsa-miR-5003-3p, hsa-miR-5011-5p, hsa-miR-507, hsa-miR-548aa, hsa-miR-548ap-3p,
hsa-miR-548au-3p, hsa-miR-548d-3p, hsa-miR-548t-3p, hsa-miR-548v, hsa-miR-557, hsa-miR-5692b, hsa-miR-5692c, hsa-miR-6083, hsa-miR-6511b-5p, hsa-miR-6516-5p, hsa-miR-657, hsa-miR-6768-5p, hsa-miR-6811-5p, hsa-miR-7-5p, hsa-miR-935
